# heart septal defect

Organism: Homo sapiens
Source: Alliance of Genome Resources disease annotations
Evidence codes: IAGP association of genotype and phenotype

Abnormalities in any part of the HEART SEPTUM resulting in abnormal communication between the left and the right chambers of the heart. The abnormal blood flow inside the heart may be caused by defects in the ATRIAL SEPTUM, the VENTRICULAR SEPTUM, or both.

Associated genes (6):
- BMPR2 (bone morphogenetic protein receptor type 2): implicated, IAGP PMID:21070126
- CRELD1 (CRELD disulfide isomerase 1): implicated, IAGP PMID:12632326
- MTRR (5-methyltetrahydrofolate-homocysteine methyltransferase reductase): implicated, IAGP PMID:22179537
- NKX2-5 (NK2 homeobox 5): implicated, IAGP PMID:12112663
- NKX2-6 (NK2 homeobox 6): implicated, IAGP PMID:15649947
- TBX2 (T-box transcription factor 2): implicated, IAGP PMID:30262811; IAGP PMID:30525309

Further genes annotated to more specific terms (57):
- DOCK1 (dedicator of cytokinesis 1)
- IFT172 (intraflagellar transport 172)
- MYH6 (myosin heavy chain 6)
- NRP1 (neuropilin 1)
- DNAH11 (dynein axonemal heavy chain 11)
- ACTC1 (actin alpha cardiac muscle 1)
- FLT4 (fms related receptor tyrosine kinase 4)
- BMP4 (bone morphogenetic protein 4)
- BCOR (BCL6 corepressor)
- MMP9 (matrix metallopeptidase 9)
- GATA4 (GATA binding protein 4)
- POPDC1 (popeye domain cAMP effector 1)
- NR1D2 (nuclear receptor subfamily 1 group D member 2)
- MDFIC (MyoD family inhibitor domain containing)
- EPHB4 (EPH receptor B4)
- TCF21 (transcription factor 21)
- TBX5 (T-box transcription factor 5)
- EVC (EvC ciliary complex subunit 1)
- GLYR1 (glyoxylate reductase 1 homolog)
- TXNL4A (thioredoxin like 4A)
- SALL4 (spalt like transcription factor 4)
- CFC1B (cryptic, EGF-CFC family member 1B)
- GATA6 (GATA binding protein 6)
- ISL1 (ISL LIM homeobox 1)
- GJA1 (gap junction protein alpha 1)
- TBX20 (T-box transcription factor 20)
- NFATC1 (nuclear factor of activated T cells 1)
- MTHFD1 (methylenetetrahydrofolate dehydrogenase, cyclohydrolase and formyltetrahydrofolate synthetase 1)
- ECE1 (endothelin converting enzyme 1)
- NTF3 (neurotrophin 3)
- TBX1 (T-box transcription factor 1)
- CCDC22 (CCC complex scaffolding subunit CCDC22)
- TLL1 (tolloid like 1)
- SRCAP (Snf2 related CREBBP activator protein)
- INVS (inversin)
- VPS35L (VPS35 endosomal protein sorting factor like)
- CCN1 (cellular communication network factor 1)
- MTHFR (methylenetetrahydrofolate reductase)
- GJA5 (gap junction protein alpha 5)
- WASHC5 (WASH complex subunit 5)
- ZFPM2 (zinc finger protein, FOG family member 2)
- CITED2 (Cbp/p300 interacting transactivator with ED-rich tail 2)
- CFC1 (cryptic, EGF-CFC family member 1)
- JAG1 (jagged canonical Notch ligand 1)
- DPYSL5 (dihydropyrimidinase like 5)
- GATA5 (GATA binding protein 5)
- PHC1 (polyhomeotic homolog 1)
- PTPN11 (protein tyrosine phosphatase non-receptor type 11)
- MKS1 (MKS transition zone complex subunit 1)
- SOS1 (SOS Ras/Rac guanine nucleotide exchange factor 1)
- IGF2 (insulin like growth factor 2)
- RECQL4 (RecQ like helicase 4)
- FGF8 (fibroblast growth factor 8)
- HEY2 (hes related family bHLH transcription factor with YRPW motif 2)
- BMP10 (bone morphogenetic protein 10)
- DNAH5 (dynein axonemal heavy chain 5)
- HIRA (histone cell cycle regulator)

Identifier: DOID:1681
Synonyms: cardiac septal defects; congenital heart septal defects; congenital septal defect of heart; heart septal defects; septal defect
Parent terms: is a congenital heart disease
Child terms with annotated genes: syndromic microphthalmia 2 (1); ventricular septal defect (46); atrial heart septal defect (30)
